Organism: Mus musculus
Source: miEAA, miRTarBase mature

microRNAs (1):
- mmu-let-7b-5p

microRNA set: Pigs
